Gene list: bactericidal
Species: Homo sapiens
Database: Harmonizome dataset GeneRIF Biological Term Annotations
Set type: biological term
Association: gene-biological term associations from literature-supported statements describing functions of genes
Measurement: association by literature curation

Genes (26):
RNASE3 SLPI MPO MDK PLA2G2A ITGB2 CDKN1A CFP DEFB1 PXDN CFH PGLYRP3 PGLYRP4 SLC11A1 S100A8 S100A9 CEACAM1 VTN CAMP SAA1 RAC1 PLAU PTN GLRA2 BPI
TRPM2
